# corneal neovascularization

Organism: Rattus norvegicus
Source: Alliance of Genome Resources disease annotations
Evidence codes: IDA direct assay; IEA electronic annotation; IEP expression pattern; IMP mutant phenotype

New blood vessels originating from the corneal veins and extending from the limbus into the adjacent CORNEAL STROMA. Neovascularization in the superficial and/or deep corneal stroma is a sequel to numerous inflammatory diseases of the ocular anterior segment, such as TRACHOMA, viral interstitial KERATITIS, microbial KERATOCONJUNCTIVITIS, and the immune response elicited by CORNEAL TRANSPLANTATION.

Associated genes (8):
- Ddr2 (discoidin domain receptor tyrosine kinase 2): implicated via orthology, IEA based on DDR2 (Hsa)
- Fgf2 (fibroblast growth factor 2): implicated via orthology, IEA based on FGF2 (Hsa)
- Flt1 (Fms related receptor tyrosine kinase 1): implicated, IMP PMID:19647313
- Il1rn (interleukin 1 receptor antagonist): implicated via orthology, IEA based on IL1RN (Hsa)
- Itgav (integrin subunit alpha V): implicated, IDA PMID:10664059
- Muc4 (mucin 4, cell surface associated): marker, IEP PMID:17169838
- Serpinf1 (serpin family F member 1): implicated via orthology, IEA based on SERPINF1 (Hsa)
- Tnfaip6 (TNF alpha induced protein 6): implicated via orthology, IEA based on TNFAIP6 (Hsa)

Identifier: DOID:11382
Synonyms: Corneal Angiogenesis; Corneal Neovascularizations
Parent terms: is a corneal disease; is a keratitis; is a Ocular Neovascularization
